chromophobe renal cell carcinoma
Xenopus tropicalis, Alliance of Genome Resources disease annotations

A renal cell carcinoma that has material basis in chromophobe cell that appear pale when viewed under microscope, but that are larger and display different features than clear cells.

Identifier: DOID:4471
Synonyms: chromophobe adenocarcinoma; chromophobe carcinoma of kidney; kidney chromophobe; renal cell carcinoma, chromophobe cell
Parent terms: is a renal cell carcinoma
Evidence codes: IEA electronic annotation

Associated genes (1):
- hnf1a (HNF1 homeobox A): marker via orthology, IEA based on HNF1A (Hsa)
